Transcription factor: TCF20 (transcription factor 20)
Species: Homo sapiens
Database: ChEA3 tissue library, urinary
Content: genes co-expressed with the factor in samples of this tissue

Co-expressed genes (300):
ENTR1P2, MTHFD1P1, RP11-618P17.4, NUS1P1, HSPA9P1, ABCF2P1, RP4-791C19.1, BRD7P5, GAPDHP63, TOMM20P2, CTB-52I2.4, EEF1A1P17, EIF4A1P6, RPS19P1, RP5-1041C10.3, RP4-775C13.1, DHX9P1, EEF1A1P7, EEF1A1P29, EEF1A1P27, RPS4XP20, RP11-603K19.1, CTD-2061E19.1, EEF1A1P38, BTBD6P1,
VDAC1P10, RP11-555H23.1, PFN1P1, AC006539.2, CCT5P1, TUBB8, RPL29P24, RP11-286H14.4, EIF4BP7, SLC25A5P5, SBF1P1, RP11-214N15.5, PGAM1P2, PSMC1P10, RP4-764D2.1, RP11-434I12.5, EEF1A1P10, ABHD17AP4, RP11-680L20.1, AC108039.1, EIF4BP6, RP1-136J15.5, RBM8B, RP1-179P9.3, RPL5P29,
AC079305.5, RP11-567G24.1, CTB-85P21.1, VDAC1P2, PEBP1P2, RPL7P57, VTI1BP1, PTBP1P, RP11-305L7.5, BTF3L4P3, RP11-204K16.1, RP11-369G6.2, AC099535.4, RP1-146I3.1, CCT4P1, RP11-697N18.1, RP11-252I13.1, AC114755.4, LGMNP1, CHCHD3P3, ST13P18, GAPDHP65, AC017079.3, PAICSP2, C1DP2,
RP11-92C4.4, EEF1B2P2, KB-1205A7.1, RPS4XP3, CTD-2122P11.1, RPS7P11, UBBP4, RP11-343B5.1, RP11-265B8.5, DPH3P1, EIF3EP1, CCT5P2, RPSAP28, STK24P1, HSPD1P8, RP11-396C23.3, IMMTP1, RPS7P6, RPL17P20, RP11-51O6.1, RP11-359B20.1, ALDH7A1P3, HSPA8P14, RPL35P5, SNAP23P1,
SUCLG2P2, RP11-471G13.2, RP11-166J22.1, THAP12P3, RP5-934G17.6, ATP6V1E1P1, RP11-215P8.1, RP11-481K9.4, HNRNPA1P43, EEF1A1P12, RPL10L, AC068137.13, RP11-329A14.2, AHCYP7, RP11-110J1.2, SUCLA2P3, RPL24P4, EEF1A1P16, RP11-490K7.1, RP11-386M24.4, RP11-524L6.2, RP3-406A7.1, RPS17P2, MRPL2P1, RP11-389O22.4,
RP11-129H15.4, RP11-585F1.8, CTC-448F2.3, UBE2NL, GAPDHP44, RPL7AP66, GAPDHP51, RPS8P3, RP11-956A19.1, GOT2P2, RP11-467L13.4, CTD-2533K21.1, RPL17P51, RP5-1158E12.2, RP11-549B18.3, RP11-347H15.2, RPLP1P11, PSMA6P1, GRK6P1, RP11-829H16.2, HNRNPH1P2, CBX3P5, HNRNPA1P46, RP11-746M1.8, PGK1P2,
CTD-2102P23.1, TNPO1P3, NPM1P8, RPL18P13, AC010132.11, RP11-543B16.2, RP4-800M22.1, NUCKS1P1, AF131215.1, TECRP2, RP11-126D17.1, NDUFAF4P1, RP11-574F21.3, HSPA8P16, RP6-29D12.3, RP3-510O8.3, RPS15AP9, BTF3P7, VWA8P1, HMGB1P12, EIF3LP3, RPL4P3, AC026271.5, RP11-229A12.2, ATP5F1BP1,
CYCSP29, COP1P1, FTH1P2, COPS5P1, DPP3P1, RP11-313E4.1, RP11-804H8.5, RP4-803A2.1, CHCHD3P1, RP11-672L10.5, RP11-388B24.4, FTH1P5, RPS23P7, CHCHD4P4, HNRNPA3P2, TUBB4BP7, RP11-161H23.10, RP11-42O15.2, EIF5P1, PTGES3P1, RP6-218J18.2, HSPA1L, AC000077.2, XXBAC-B444P24.10, AC009502.1,
RP11-482L11.1, SLC25A5P8, EEF1GP3, DNAJC19P9, RP11-543E8.2, RP3-514P16.1, AC104076.2, AC006445.6, RPL10P1, SNX19P2, RP11-451J24.1, RP11-241J12.3, ELL2P1, RP11-147K6.2, PA2G4P1, EIF3LP2, USP8P1, RP13-75G22.1, AC013470.6, RPL7P5, RP11-344L21.1, RP3-507I15.1, TLK1P1, RPL7AP38, RPL36AP21,
RP5-837J1.1, RP11-438O11.1, RP11-32B5.1, RP11-123M21.2, VDAC1P11, AC016716.1, COX6CP16, RAB1C, RAP1BP1, RP1-182O16.1, ACTR3P3, AC111200.7, RP11-58A17.2, CTD-2538A21.1, RIOK3P1, HNRNPA1P18, EIF4A1P10, RP11-438L7.3, BNIP3P1, PNKDP1, HS6ST1P1, RP4-580O19.2, CYCSP48, RPS16P9, HMGB3P6,
RPL34P33, RPSAP31, RP11-488L18.1, HSP90B2P, TCP1P1, RP11-77P16.1, RP11-795H16.2, PIN4P1, AFG3L2P1, CYCSP42, RP5-836E8.1, CTC-756D1.1, RP11-307I14.2, RPL36AP6, RP11-109P14.8, RP11-759L5.2, POTEKP, FCF1P4, RP11-538P18.1, UBBP3, SNRPCP8, ATP5F1AP7, RPL30P14, AC091654.7, TRIM34,
AC079753.5, ARL6IP1P1, CTC-512J14.7, CTD-2643K12.1, NACA3P, RP3-406A7.3, AC092569.2, RP11-322A17.1, LETM1P2, CTC-398G3.2, C1QBPP2, TARDBPP1, EEF1DP5, WASF4P, RP11-367O10.1, GLDCP1, PAQR9, ATP5MC2P1, BRAFP1, RPL4P4, RPS4XP6, RP11-958J22.2, MTRNR2L13, RP11-241F15.9, PTMAP8
